SLC6A2 (Homo sapiens): relations recorded in curated interaction databases

SLC6A2 interacts with ACTB (BioGRID) [PMID 18331289]; MYC (BIND) [PMID 12808131]; PICK1 (IntAct) [PMID 11343649]; PPP2R1A (HPRD) [PMID 15963952]; SNCA (BioGRID) [PMID 17156375, 18331289]; STX1A (BioGRID/HPRD) [PMID 12629174, 17032905].